# ADGRF2

Organism: Homo sapiens
Source: miEAA, miRTarBase mature

microRNAs (36):
- hsa-miR-4475
- hsa-miR-3202
- hsa-miR-1249-5p
- hsa-miR-1233-3p
- hsa-miR-3185
- hsa-miR-4510
- hsa-miR-18b-5p
- hsa-miR-9500
- hsa-miR-3199
- hsa-miR-6873-5p
- hsa-miR-4533
- hsa-miR-7703
- hsa-miR-4793-3p
- hsa-miR-6129
- hsa-miR-6797-5p
- hsa-miR-4728-5p
- hsa-miR-18a-5p
- hsa-miR-1252-5p
- hsa-miR-6883-5p
- hsa-miR-6127
- hsa-miR-1288-3p
- hsa-miR-1225-3p
- hsa-miR-6130
- hsa-miR-8052
- hsa-miR-1321
- hsa-miR-149-3p
- hsa-miR-4756-5p
- hsa-miR-6758-5p
- hsa-miR-6856-5p
- hsa-miR-6876-5p
- hsa-miR-6133
- hsa-miR-4476
- hsa-miR-4735-3p
- hsa-miR-7515
- hsa-miR-4739
- hsa-miR-6785-5p
